Gene set: dipeptidase activity
Species: Homo sapiens
Database: Harmonizome dataset GO Molecular Function Annotations 2023
Description: Catalysis of the hydrolysis of a dipeptide. (Gene Ontology, GO_0016805)
Link: http://amigo.geneontology.org/amigo/term/GO:0016805
Set type: molecular function
Association: gene-molecular function associations from curated gene annotations
Measurement: association by literature curation

Genes (11):
ACE, CNDP1, CNDP2, CPQ, DPEP1, DPEP2, DPEP3, MEP1A, NAALAD2, PEPD, PM20D2
